Organism: Schizosaccharomyces pombe
Source: PomBase single-locus phenotype annotations

Genes whose perturbation gives this phenotype (1):
- mis4 (adherin Mis4): mis4-C(WT) (partial_amino_acid_deletion, Not assayed or wild type, gel electrophoresis) PMID:33176147

Phenotype: normal cohesin loading
A cell phenotype in which cohesin loading is normal (i.e. indistinguishable from wild type). Cohesin loading is the topological linking of a cohesin ring complex to chromatin.
Identifier: FYPO:0006480
Synonyms: normal cohesin association with chromatin; normal cohesin localisation to chromatin; normal cohesin localization to chromatin
Parent terms: is a regulation phenotype; is a normal cellular process; is a protein localization phenotype
Child terms with annotated genes: normal mitotic cohesin ssDNA (lagging strand) loading (1)
